# dystroglycan complex

Organism: Sus scrofa
Source: Gene Ontology annotations
Aspect: cellular component
Evidence codes: IBA biological aspect of ancestor; IEA electronic annotation

A protein complex that includes alpha- and beta-dystroglycan, which are alternative products of the same gene; the laminin-binding component of the dystrophin-associated glycoprotein complex, providing a link between the subsarcolemmal cytoskeleton (in muscle cells) and the extracellular matrix. Alpha-dystroglycan is an extracellular protein binding to alpha-laminin and to beta-dystroglycan; beta-dystroglycan is a transmembrane protein which binds alpha-dystroglycan and dystrophin.

Genes annotated directly (3):
- SGCB (sarcoglycan beta): part of, IEA
- DAG1 (dystroglycan 1): part of, IBA; IEA
- SGCA (sarcoglycan alpha): part of, IEA

Further genes annotated to more specific terms (4):
SGCD, SGCE, SGCG, SGCZ

Identifier: GO:0016011
Parent terms: is a plasma membrane protein complex; part of dystrophin-associated glycoprotein complex
Child terms with annotated genes: sarcoglycan complex (6)
